Phenotype: trichogen cell
Species: Drosophila melanogaster
Database: FlyBase phenotype annotations (phenotypic class, or the anatomical structure affected)
Description: The eo accessory cell that makes the innervated cuticular sensory structure of an eo-type sensillum.
Identifier: FBbt:00005169
Parent terms: is a eo sensory organ accessory cell
Child terms with annotated genes: eo sensory structure (4)

Genes whose perturbation gives this phenotype (36):
- pros (prospero): pros<17> (somatic clone) PMID:12606283; pros<17> (ectopic, somatic clone) PMID:12606283
- CSN5 (COP9 signalosome subunit 5): CSN5<null> (somatic clone, increased number) PMID:19363474
- ck (crinkled): ck<13> PMID:15579689
- Rala (Ras-like protein A): Rala<35d> PMID:17000765; Rala<83c> PMID:17000765; Rala<94c> PMID:17000765
- msi (musashi): msi<1> (increased number) PMID:11333984
- tws (twins): tws<59> PMID:8050365; tws<55> PMID:8050365
- fand (fandango): fand<fas-2> (embryonic stage) PMID:9636088
- bora (aurora borealis): bora<18> (ectopic, somatic clone) PMID:16890155; bora<unspecified> (ectopic, somatic clone) PMID:16890155; bora<15> (ectopic, somatic clone) PMID:16890155
- ham (hamlet): ham<1> (ectopic, larval stage) PMID:15075290; ham<1> (increased number) PMID:12193790; ham<1> (adult stage, ectopic, somatic clone) PMID:15075290
- insv (insensitive): insv<23I> PMID:21765394; insv<23B> PMID:21765394
- sca (scabrous): sca<BP2> PMID:11784069; sca<BP2> (ectopic) PMID:11784069
- H (Hairless): H<21> PMID:11136980; H<21> PMID:10842054; H<E31> PMID:21765394
- shi (shibire): shi<2> PMID:9043085
- corto (corto): corto<420> (increased number) PMID:11810228
- CSN4 (COP9 signalosome subunit 4): CSN4<null> (somatic clone, increased number) PMID:19363474
- sens (senseless): sens<E2> (somatic clone) PMID:16554363
- mir-9a (mir-9a stem loop): mir-9a<J22> (ectopic) PMID:17015424
- neur (neuralized): neur<11> (ectopic, somatic clone) PMID:12852858
- l(2)gl (lethal (2) giant larvae): l(2)gl<4> (somatic clone) PMID:12725738; l(2)gl<unspecified> (somatic clone) PMID:12725738; l(2)gl<4w3> (somatic clone) PMID:12725738; 3 more
- Prosbeta2 (Proteasome beta2 subunit): Prosβ2<1> PMID:10500185
- sv (shaven): sv<1>; sv<6> PMID:21644243
- N (Notch): N<l1N-ts1> PMID:11262238
- mam (mastermind): mam<2> (somatic clone) PMID:10842054
- vvl (ventral veins lacking): vvl<H599> (somatic clone) PMID:12702660; vvl<H599> (somatic clone) PMID:19232522
- fz (frizzled): fz<30> (increased number) PMID:11146626; fz<37> (increased number) PMID:11146626
- aurA (aurora A): aurA<37> (ectopic, somatic clone) PMID:11967150; aurA<37> (ectopic, somatic clone) PMID:16890155
- chn (charlatan): chn<ECJ1> (somatic clone) PMID:15703278
- Cyp303a1 (Cytochrome P450 303a1): Cyp303a1<2> PMID:15327788
- Cul3 (Cullin 3): Cul3<gft2> (ectopic, somatic clone) PMID:15511641; Cul3<06430> (ectopic, somatic clone) PMID:15511641
- Su(H) (Suppressor of Hairless): Su(H)<hs.PS.8> PMID:8050354
- ttk (tramtrack): ttk<1> (increased number) PMID:11333984; ttk<osn> (somatic clone) PMID:7748559
- dx (deltex): dx<hs.PB> PMID:10842054
- Oseg2 (Outer segment 2): Oseg2<452> PMID:15137945
- numb (numb): numb<S52F> (somatic clone) PMID:16139215; numb<2> (somatic clone) PMID:9409662; numb<SW> PMID:9409662; 4 more
- Oseg1 (Outer segment 1): Oseg1<10> PMID:15137945; Oseg1<179> PMID:15137945
- Prosbeta6 (Proteasome beta6 subunit): Prosβ6<1> PMID:10500185

Further genes annotated to more specific terms (2):
- Galphao (G protein alpha subunit o)
- Osi23 (Osiris 23)
